GO term: dolichol kinase activity
Species: Caenorhabditis elegans
Database: Gene Ontology annotations
Description: Catalysis of the reaction: CTP + dolichol = CDP + dolichyl phosphate.
Identifier: GO:0004168
Parent terms: is a kinase activity; is a phosphotransferase activity, alcohol group as acceptor
Aspect: molecular function
Evidence codes: IEA electronic annotation

Genes annotated directly (1):
- dolk-1 (dolichol kinase): enables, IEA
